Organism: Sus scrofa
Source: Gene Ontology annotations
Aspect: molecular function
Evidence codes: IEA electronic annotation; ISS sequence or structural similarity

Genes annotated directly (1):
- RNASET2: enables, IEA; ISS

GO term: ribonuclease T2 activity
Catalysis of the reaction: a ribonucleotidyl-ribonucleotide-RNA + H2O = a 3'-end 3'-phospho-ribonucleotide-RNA + a 5'-end dephospho-ribonucleoside-RNA + H+. This reaction is a two-stage endonucleolytic cleavage to nucleoside 3'-phosphates and 3'-phosphooligonucleotides with 2',3'-cyclic phosphate intermediates.
Identifier: GO:0033897
Synonyms: acid ribonuclease activity; acid RNase activity; base-non-specific ribonuclease activity; Escherichia coli ribonuclease I' ribonuclease PP2 activity; non-base specific ribonuclease activity; nonbase-specific RNase activity
Parent terms: is a RNA endonuclease activity; is a phosphorus-oxygen lyase activity
